Organism: Homo sapiens
Source: Probes & Drugs

Targets (15):
- TAAR1 (trace amine associated receptor 1): cellular pActivity 6.84
- HTR2B (5-hydroxytryptamine receptor 2B): biochemical pActivity 5.52
- HTR7 (5-hydroxytryptamine receptor 7): biochemical pActivity 5.52
- HTR1A (5-hydroxytryptamine receptor 1A): biochemical pActivity 5.52
- HTR4 (5-hydroxytryptamine receptor 4): biochemical pActivity 5.52
- HTR3A (5-hydroxytryptamine receptor 3A): biochemical pActivity 5.52
- HTR3B (5-hydroxytryptamine receptor 3B): biochemical pActivity 5.52
- HTR2A (5-hydroxytryptamine receptor 2A): biochemical pActivity 5.52
- HTR5A (5-hydroxytryptamine receptor 5A): biochemical pActivity 5.52
- HTR1D (5-hydroxytryptamine receptor 1D): biochemical pActivity 5.52
- HTR1F (5-hydroxytryptamine receptor 1F): biochemical pActivity 5.52
- HTR1B (5-hydroxytryptamine receptor 1B): biochemical pActivity 5.52
- HTR5BP (5-hydroxytryptamine receptor 5B, pseudogene): biochemical pActivity 5.52
- HTR6 (5-hydroxytryptamine receptor 6): biochemical pActivity 5.52
- HTR2C (5-hydroxytryptamine receptor 2C): biochemical pActivity 5.52

Compound: O-Methoxy-2-phenylethylamine
